# normal growth on thiabendazole

Organism: Schizosaccharomyces pombe
Source: PomBase single-locus phenotype annotations

A phenotype in which vegetative cell population growth is normal (i.e. indistinguishable from wild type) in a medium containing thiabendazole.

Genes whose perturbation gives this phenotype (101):
- aat1 (amino acid permease): aat1delta (deletion, cell growth assay) PMID:15797925
- ada1 (adenosine deaminase Ada1): ada1delta (deletion, cell growth assay) PMID:37445861
- alp1 (tubulin-specific chaperone cofactor D Alp1): tsm1-512 (unknown, Not assayed or wild type, cell growth assay) PMID:9649518
- alp31 (tubulin-specific chaperone cofactor A Alp31): alp31delta (deletion, cell growth assay) PMID:10978278
- arp1 (centractin family actin-like protein Arp1): arp1delta (deletion, microscopy) PMID:25736293
- ask1 (DASH complex subunit Ask1): ask1delta (deletion, cell growth assay) PMID:29899117
- big1 (family protein BIG1): big1delta (deletion, cell growth assay) PMID:15797925
- bir1 (survivin Bir1): bir1-8D-CD (fusion_or_chimera, Not assayed or wild type, cell growth assay) PMID:20739936; bir1-8D (amino_acid_mutation, Not assayed or wild type, cell growth assay) PMID:20739936
- byr1 (MAP kinase kinase Byr1): byr1delta (deletion, cell growth assay) PMID:11683500
- ccp1 (CENP-A histone disassembly chaperone Ccp1): ccp1delta (deletion, cell growth assay) PMID:29899117
- ccq1 (shelterin complex HEAT repeat subunit Ccq1): ccq1delta (deletion, cell growth assay) PMID:24240238
- cgs1 (cAMP-dependent protein kinase regulatory subunit Cgs1): cgs1delta (deletion, cell growth assay) PMID:30973898
- chl1 (ATP-dependent DNA helicase Chl1): chl1delta (deletion, cell growth assay) PMID:18045993
- chp2 (heterochromatin (HP1) family chromodomain protein Chp2): chp2delta (deletion, cell growth assay) PMID:27738016
- clr3 (class 2 histone deacetylase Clr3): clr3delta (deletion, cell growth assay) PMID:24240238
- cnp1 (centromere-specific histone H3 CENP-A): cnp1-GFP (fusion_or_chimera, Not assayed or wild type, cell growth assay) PMID:34849791
- cnp3 (centromere protein): cnp3-GFP (fusion_or_chimera, Not assayed or wild type, cell growth assay) PMID:34849791
- cps3 (zinc finger protein Cps3): cps3delta (deletion, cell growth assay) PMID:15797925
- dad1 (DASH complex subunit Dad1): dad1-GFP (fusion_or_chimera, Not assayed or wild type, cell growth assay) PMID:34849791
- dad2 (DASH complex subunit Dad2): dad2delta (deletion, cell growth assay) PMID:29899117
- dbl2 (DNA recombination protein Dbl2): dbl2delta (deletion, cell growth assay) PMID:33511417
- dis1 (TOG/XMAP215 microtubule plus end tracking polymerase Dis1): dis1-288 (unknown, Not assayed or wild type, cell growth assay) PMID:3409871; dis1-T279A,S293A,S300A (amino_acid_mutation, Not assayed or wild type, cell growth assay) PMID:16920624; dis1-S551A,S556A,S590A (amino_acid_mutation, Not assayed or wild type, cell growth assay) PMID:16920624
- dis2 (type 1 serine/threonine-protein phosphatase catalytic subunit Dis2): dis2-11 (amino_acid_mutation, Not assayed or wild type, cell growth assay) PMID:3409871
- dsk2 (ubiquitin domain-containing protein Dsk2): dsk2delta (deletion, cell growth assay) PMID:9601094
- erg4 (C-24(28) sterol reductase Erg4): erg4delta (deletion, cell growth assay) PMID:1320960
- fta2 (CENP-P family protein Fta2): fta2-9A (amino_acid_mutation, Not assayed or wild type, microscopy) PMID:39016088; fta2-9D (amino_acid_mutation, Not assayed or wild type, microscopy) PMID:39016088
- gbs1 (glucosidase II beta subunit Gbs1): gbs1delta (deletion, cell growth assay) PMID:15797925
- grt1 (transcription factor Grt1): grt1delta (deletion, cell growth assay) PMID:11058086; grt1+ (wild_type, Overexpression, cell growth assay) PMID:11058086
- hap2 (Ino80 complex subunit): hap2delta (deletion, cell growth assay) PMID:37445861
- hhp2 (serine/threonine protein kinase (CK1 family) Hhp2): hhp2delta (deletion, cell growth assay) PMID:15797925
- hst2 (histone deacetylase, Sirtuin family, NAD-dependent Hst2): hst2delta (deletion, cell growth assay) PMID:17446861
- htb1 (histone H2B Htb1): htb1-G52D (amino_acid_mutation, Not assayed or wild type, cell growth assay) PMID:38718864; htb1-P102L (amino_acid_mutation, Not assayed or wild type, cell growth assay) PMID:38718864; htb1-E34D (amino_acid_mutation, Not assayed or wild type, cell growth assay) PMID:38718864; 2 more
- iec1 (Ino80 complex subunit Iec1): iec1delta (deletion, cell growth assay) PMID:37445861
- jnm1 (dynactin complex subunit dynamitin): jnm1delta (deletion, microscopy) PMID:25736293
- klp9 (kinesin-6 family microtubule motor protein Klp9): klp9delta (deletion, microscopy) PMID:28178520
- lem2 (LEM domain nuclear inner membrane protein Heh1/Lem2): lem2-LuC (partial_amino_acid_deletion, Not assayed or wild type, cell growth assay) PMID:37970674; lem2-K7R (amino_acid_mutation, Not assayed or wild type, cell growth assay) PMID:37970674
- mal3 (microtubule-binding protein Mal3): mal3-Q89R (amino_acid_mutation, Not assayed or wild type, cell growth assay) PMID:22134091
- mcp1 (protein mcp1): mcp1delta (deletion, cell growth assay) PMID:15797925
- meu17 (glucan-alpha-1,4-glucosidase): meu17delta (deletion, cell growth assay) PMID:15797925
- mis12 (MIS12/MIND complex Mis12): mis12-GFP (fusion_or_chimera, Not assayed or wild type, cell growth assay) PMID:34849791; mis12-537 (amino_acid_mutation, Not assayed or wild type, cell growth assay) PMID:12773390; mis12-537 (amino_acid_mutation, Not assayed or wild type, cell growth assay) PMID:29899117
- mis6 (centromere connector protein mis6): mis6-302 (amino_acid_mutation, Not assayed or wild type, cell growth assay) PMID:29899117; mis6-GFP (fusion_or_chimera, Not assayed or wild type, cell growth assay) PMID:34849791
- mmd1 (deoxyhypusine hydroxylase): mmd1-1 (amino_acid_mutation, Not assayed or wild type, cell growth assay) PMID:14767070
- moe1 (translation initiation factor eIF3d): moe1delta (deletion, cell growth assay) PMID:11102508
- mtl16 (methyltransferase Mtl16): mtl16delta (deletion, cell growth assay) PMID:37637271
- mug14 (adducin, involved in actin cytoskeleton organization): mug14delta (deletion, cell growth assay) PMID:34086083
- mug5 (protein mug5): mug5delta (deletion, microscopy) PMID:25736293
- mug97 (protein mug97): mug97delta (deletion, cell growth assay) PMID:15797925
- ncRNA.1343 (ncRNA): ncRNA-1343-Bdelta (other, Not assayed or wild type, cell growth assay) PMID:25428589; ncRNA-1343-Adelta (other, Not assayed or wild type, cell growth assay) PMID:25428589; ncRNA-1343delta (deletion, cell growth assay) PMID:25428589
- ndc80 (protein Ndc80): ndc80-GFP (fusion_or_chimera, Not assayed or wild type, cell growth assay) PMID:34849791
- ned1 (lipin, phosphatidate phosphatase Ned1): ned1-G80A (amino_acid_mutation, Not assayed or wild type, cell growth assay) PMID:12376568
- nht1 (Ino80 complex HMG box subunit Nht1): nht1delta (deletion, cell growth assay) PMID:33378674
- nrm1 (protein nrm1): nrm1delta (deletion, cell growth assay) PMID:37445861
- osh2 (sterol transfer protein Osh2): osh2delta (deletion, cell growth assay) PMID:15797925
- par1 (serine/threonine protein phosphatase PP2A regulatory subunit B-56 Par1): par1-T73D,T75D (amino_acid_mutation, Not assayed or wild type, cell growth assay) PMID:42613054; par1-T73V,T75V (amino_acid_mutation, Not assayed or wild type, cell growth assay) PMID:42613054
- pca1 (metacaspase Pca1): pca1delta (deletion, cell growth assay) PMID:15797925
- pcn1 (DNA polymerase delta processivity factor): pcn1-K164R (amino_acid_mutation, Not assayed or wild type, cell growth assay) PMID:41330900
- pcr1 (DNA-binding transcription factor Pcr1): pcr1delta (deletion, cell growth assay) PMID:15797925
- pcs60 (acetyl-CoA ligase): pcs60delta (deletion, cell growth assay) PMID:15797925
- pli1 (SUMO E3 ligase Pli1): pli1-K3R (amino_acid_mutation, Not assayed or wild type, cell growth assay) PMID:37970674
- plt1 (phosphate transporter): plt1delta (deletion, cell growth assay) PMID:15797925
- pmt3 (small ubiquitin-like modifier pmt3): pmt3-KallR (amino_acid_mutation, Overexpression, cell growth assay) PMID:37970674
- poz1 (protein Poz1): poz1delta (deletion, cell growth assay) PMID:24240238; poz1-W209A (amino_acid_mutation, Not assayed or wild type, cell growth assay) PMID:24240238
- prp1 (U4/U6-U5 snRNP complex subunit Prp1): prp1-1 (amino_acid_mutation, Not assayed or wild type, cell growth assay) PMID:37637271
- prp17 (Prp19 complex WD repeat protein Prp17): prp17delta (deletion, cell growth assay) PMID:15797925
- pst2 (Clr6 histone deacetylase complex subunit Pst2): pst2delta (deletion, cell growth assay) PMID:12526748
- rad21 (mitotic cohesin complex non-SMC subunit Rad21): rad21-GFP (fusion_or_chimera, Not assayed or wild type, cell growth assay) PMID:34849791
- rad8 (ATP-dependent chromatin remodeller/ubiquitin-protein ligase E3 Rad8): rad8delta (deletion, cell growth assay) PMID:41330900
- rae1 (nucleoporin Rae1): rae1delta (deletion, cell growth assay) PMID:15509783
- rap1 (telomere-binding protein Rap1): rap1delta (deletion, cell growth assay) PMID:24240238
- rev1 (deoxycytidyl transferase Rev1): rev1delta (deletion, cell growth assay) PMID:41330900
- rev3 (DNA polymerase zeta catalytic subunit Rev3): rev3delta (deletion, cell growth assay) PMID:41330900
- rif1 (telomere length regulator Rif1): rif1delta (deletion, cell growth assay) PMID:22279046
- rpb1 (DNA-directed RNA polymerase II subunit Rpb1): rpb1-CTD-S7A(r5-r29) (amino_acid_mutation, Not assayed or wild type, cell growth assay) PMID:30652128
- rst2 (DNA-binding transcription factor, glucose starvation sensing, Rst2): rst2delta (deletion, cell growth assay) PMID:29316864
- san1 (RING finger protein): san1delta (deletion, cell growth assay) PMID:21324894
- set9 (histone lysine H4-K20 methyltransferase Set9): set9delta (deletion, cell growth assay) PMID:15550243
- sir2 (histone deacetylase, Sirtuin family, NAD-dependent Sir2): sir2delta (deletion, cell growth assay) PMID:17446861
- slt1 (protein slt1): slt1delta (deletion, cell growth assay) PMID:15797925
- smp1 (protein Smp1): smp1delta (deletion, microscopy) PMID:30925937
- smp2 (protein smp2): smp2delta (deletion, microscopy) PMID:30925937
- smp4 (protein Smp4): smp4delta (deletion, microscopy) PMID:30925937
- spc7 (outer kinetochore KNL network protein, KNL-1 family member, blinkin, Spc7): spc7-GFP (fusion_or_chimera, Not assayed or wild type, cell growth assay) PMID:34849791
- spo12 (Spo12 family nuclear protein): spo12delta (deletion, cell growth assay) PMID:11085271
- spo15 (mitotic and meiotic spindle pole body protein, gamma tubulin complex linker-related Spo15): spo15::ura4+ (disruption, Not assayed or wild type, cell growth assay) PMID:10639340
- SPOM_SPAC10F6.14C (ABC1 kinase family protein): SPAC10F6.14cdelta (deletion, cell growth assay) PMID:15797925
- SPOM_SPAC8E11.04C (palmitoyl-(protein) hydrolase): pah1delta (deletion, cell growth assay) PMID:40193710
- SPOM_SPBC16E9.02C (CUE domain protein): SPBC16E9.02cdelta (deletion, cell growth assay) PMID:15797925
- SPOM_SPBC30B4.09 (uncharacterized protein): SPBC30B4.09delta (deletion, microscopy) PMID:30925937
- SPOM_SPBC887.17 (transmembrane transporter): SPBC887.17delta (deletion, cell growth assay) PMID:15797925
- SPOM_SPBP4H10.07 (ubiquitin-protein ligase E3): SPBP4H10.07delta (deletion, cell growth assay) PMID:15797925
- ssm4 (dynactin microtubule-binding subunit, p150-Glued Ssm4): ssm4delta (deletion, microscopy) PMID:25736293
- swi6 (heterochromatin (HP1) family chromodomain protein Swi6): swi6-KR25A+SV40NLS (fusion_or_chimera, Not assayed or wild type, cell growth assay) PMID:22683269; swi6-sm1 (unknown, Not assayed or wild type, cell growth assay) PMID:18716626; swi6+SV40NLS (fusion_or_chimera, Not assayed or wild type, cell growth assay) PMID:22683269; 1 more
- taz1 (telomere length regulator): taz1delta (deletion, cell growth assay) PMID:24240238
- tea1 (cell end marker Tea1): tea1delta (deletion, cell growth assay) PMID:11972773
- tfs1 (transcription elongation factor Tfs1): tfs1delta (deletion, cell growth assay) PMID:30652128
- tfx1 (translin family protein): tfx1delta (deletion, cell growth assay) PMID:18062930
- trt1 (telomerase reverse transcriptase Trt1): trt1delta (deletion, cell growth assay) PMID:24240238
- tsn1 (translin): tsn1delta (deletion, cell growth assay) PMID:18062930
- ulp1 (SUMO deconjugating enzyme Ulp1): nup107-ulp1 (fusion_or_chimera, Not assayed or wild type, cell growth assay) PMID:37970674; ulp1+ (wild_type, Overexpression, cell growth assay) PMID:37970674
- vps1 (dynamin family protein Vps1): vps1delta (deletion, cell growth assay) PMID:19373772
- wat1 (TOR complex subunit Wat1): wat1-17 (amino_acid_mutation, Not assayed or wild type, cell growth assay) PMID:24586893

Identifier: FYPO:0000964
Synonyms: normal cell population growth in presence of thiabendazole; normal cell population growth on TBZ; normal cell population growth on thiabendazole; normal vegetative cell population growth on thiabendazole
Parent terms: is a normal vegetative cell population growth
